Set: Cobalamin
Organism: Homo sapiens
Source: Harmonizome dataset HMDB Metabolites of Enzymes
Set type: metabolite
Association: protein-metabolite associations by manual literature curation
Measurement: association by literature curation
A cobalt-corrinoid hexaamide that is cobalamin with the oxidation state of the central cobalt atom unspecified. (Chemical Entities of Biological Interest Ontology, CHEBI_30411)
Link: http://www.hmdb.ca/metabolites/HMDB02174

Genes (9):
- CBLIF (cobalamin binding intrinsic factor)
- CD320 (CD320 molecule)
- CUBN (cubilin)
- MMAA (metabolism of cobalamin associated A)
- MMACHC (metabolism of cobalamin associated C)
- MMUT (methylmalonyl-CoA mutase)
- MTR (5-methyltetrahydrofolate-homocysteine methyltransferase)
- TCN1 (transcobalamin 1)
- TCN2 (transcobalamin 2)
